Set: aldehyde-lyase activity
Species: Homo sapiens
Database: Harmonizome dataset GO Molecular Function Annotations 2023
Description: Catalysis of the cleavage of a C-C bond in a molecule containing a hydroxyl group and a carbonyl group to form two smaller molecules, each being an aldehyde or a ketone. (Gene Ontology, GO_0016832)
Link: http://amigo.geneontology.org/amigo/term/GO:0016832
Set type: molecular function
Association: gene-molecular function associations from curated gene annotations
Measurement: association by literature curation

Genes (7):
ALDOA, ALDOB, ALDOC, CYP17A1, DERA, HOGA1, SGPL1
